# Bronchopulmonary dysplasia

Organism: Homo sapiens
Source: Enrichr library Rare Diseases GeneRIF ARCHS4 Predictions
Set type: genes associated with a disease
Resource: https://www.ncbi.nlm.nih.gov/gene/about-generif

Genes (200):
SIRPA, LRP1, IL13RA1, PIK3R5, GNS, PLAUR, ANXA11, CEBPB, GNAI2, VASP, PXDC1, STAT6, ISY1-RAB43, PLEKHO2, PDCD1LG2, GBP2, ZC3H12A, TNIP1, PFKFB3, EMILIN2, H6PD, ACTN1, FTL, SRC, AQP9,
C1R, NINJ1, TNS3, ACSL1, TFE3, NPL, LRP10, CXCL3, NPC2, TGOLN2, BCL3, LRRC32, MAPKAPK2, EHD1, LACTB, MSC, CHST15, ELL, DENND5A, PSAP, TPP1, CD4, TMEM127, RRAS, LITAF,
NCF2, LILRB2, APLP2, NFKB2, PACSIN2, TMBIM1, SNX9, ENG, STAT3, OGFR, STOM, PRKCD, FURIN, PPARD, C1QA, SLC16A3, MYH9, ARHGEF2, CLCF1, MAP2K3, PIM3, TLR4, NFE2L2, TCIRG1, MMP19,
PLXND1, CCR1, CD68, CASP5, RNF19B, TNFRSF1A, CXCL16, IFNGR2, CTSB, PDGFB, CTSA, ARHGAP31, CREG1, TRIP10, SLC43A2, DSE, TRAF1, SUSD6, NDST1, DHX58, HCK, PICALM, SOD2, HELZ2, HEXB,
SIGLEC1, SPSB1, CD274, SIGLEC9, EHBP1L1, LILRB4, TLR2, TNFRSF1B, MGAT1, PILRA, SBNO2, TYMP, CHMP4B, SQSTM1, CTSZ, FLVCR2, EPAS1, TBC1D2B, ELF4, ABCD1, NIBAN2, TICAM1, ANXA5, MVP, ANO6,
LASP1, MOB3C, PPP1R18, GAA, FNDC3B, SLC15A3, FAM20C, MMP14, PTPN1, GPR84, LAMB2, RAB5C, SOCS3, RIPK1, SQOR, MAN2B1, ZYX, STX11, CHPF2, C1QC, CTSL, RELB, OSCAR, ARHGEF11, IRAK2,
CCRL2, CTSD, RAB7B, STK40, IER3, CEBPD, TRIM25, TSPAN4, PTGS2, ANTXR2, STAB1, S100A11, ICAM1, C1S, ARAP1, IL1RN, PALM2AKAP2, CD163, GRAMD1A, EHD4, SPHK1, GRN, TLN1, ZNFX1, DRAM1,
RRBP1, SDF4, LAMP1, CCR5, TGFBR2, AMPD3, METRNL, ATP13A3, NUCB1, IGF2R, WDR1, UNC93B1, ZDHHC5, PLEKHM2, TOM1, MYO9B, TNFAIP2, NFKB1, ECE1, GRINA, CTSH, NAGLU, LHFPL2, FOSL2, FCGRT
